GO term: calcitonin gene-related peptide binding
Species: Homo sapiens
Database: Gene Ontology annotations
Description: Binding to calcitonin gene-related peptide (CGRP).
Identifier: GO:1990407
Synonyms: calcitonin-gene-related peptide binding; calcitonin-gene-related polypeptide binding; CGRP polypeptide binding
Parent terms: is a calcitonin family binding
Aspect: molecular function
Evidence codes: IPI physical interaction

Genes annotated directly (1):
- RAMP1 (receptor activity modifying protein 1): enables, IPI with CALCRL PMID:9620797
